Set: TG(20:2n6/20:0/o-18:0)
Species: Homo sapiens
Database: Harmonizome dataset HMDB Metabolites of Enzymes
Link: http://www.hmdb.ca/metabolites/HMDB53328
Set type: metabolite
Association: protein-metabolite associations by manual literature curation
Measurement: association by literature curation

Genes (34):
APOA1, APOA4, APOA5, APOB, APOC3, APOE, CD36, CEL, CES1, CETP, CPT1A, CPT1B, CPT2, DGAT1, DGAT2, LIPA, LIPC, LIPE, LIPF, LIPG, LPL, MGLL, MOGAT1, MOGAT2, MOGAT3,
MTTP, P4HB, PLB1, PNLIP, PNLIPRP1, PNLIPRP2, PNPLA3, PNPLA4, SLC27A1
